# rel

Organism: Homo sapiens
Source: Harmonizome dataset GeneRIF Biological Term Annotations
Set type: biological term
Association: gene-biological term associations from literature-supported statements describing functions of genes
Measurement: association by literature curation

v-rel avian reticuloendotheliosis viral oncogene homolog. This gene encodes a protein that belongs to the Rel homology domain/immunoglobulin-like fold, plexin, transcription factor (RHD/IPT) family. Members of this family regulate genes involved in apoptosis, inflammation, the immune response, and oncogenic processes. This proto-oncogene plays a role in the survival and proliferation of B lymphocytes. Mutation or amplification of this gene is associated with B-cell lymphomas, including Hodgkin's lymphoma. Single nucleotide polymorphisms in this gene are associated with susceptibility to ulcerative colitis and rheumatoid arthritis. Alternative splicing results in multiple transcript variants encoding different isoforms. [provided by RefSeq, Apr 2014] (NCBI Entrez Gene Database, 5966)

Genes (10):
- BCL11A (BCL11 transcription factor A)
- CARD9 (caspase recruitment domain family member 9)
- GATA3 (GATA binding protein 3)
- IL2 (interleukin 2)
- ITGAV (integrin subunit alpha V)
- MYCN (MYCN proto-oncogene, bHLH transcription factor)
- REL (REL proto-oncogene, NF-kB subunit)
- RELA (RELA proto-oncogene, NF-kB subunit)
- RELB (RELB proto-oncogene, NF-kB subunit)
- TNFAIP3 (TNF alpha induced protein 3)
